Organism: Homo sapiens
Source: miEAA, miRPathDB GO Biological process mature

microRNAs (29):
- hsa-let-7f-2-3p
- hsa-miR-101-3p
- hsa-miR-125b-1-3p
- hsa-miR-126-3p
- hsa-miR-130a-3p
- hsa-miR-130b-3p
- hsa-miR-135a-5p
- hsa-miR-139-5p
- hsa-miR-141-3p
- hsa-miR-144-3p
- hsa-miR-144-5p
- hsa-miR-146a-5p
- hsa-miR-148a-3p
- hsa-miR-155-5p
- hsa-miR-199a-5p
- hsa-miR-19a-3p
- hsa-miR-19b-3p
- hsa-miR-200a-3p
- hsa-miR-200b-3p
- hsa-miR-200c-3p
- hsa-miR-203a-3p
- hsa-miR-27b-3p
- hsa-miR-300
- hsa-miR-34a-3p
- hsa-miR-34c-5p
- hsa-miR-381-3p
- hsa-miR-452-5p
- hsa-miR-454-3p
- hsa-miR-4799-5p

microRNA set: endothelial cell differentiation
